# JAZF1 (JAZF zinc finger 1)

Organism: Homo sapiens
Source: ChEA3 tissue library, other lower GI
Content: genes co-expressed with the factor in samples of this tissue

Co-expressed genes (300):
ELOVL5, PLPPR4, RNF146, HOXA9, TSLIG3A, SEC63, ARHGAP20, ZNF449, UBLCP1, PCNP, SLC66A3, RIMOC1, TMEM263, CATSPERE, PRPS2, ZEB1, NAP1L1, GOPC, BBS10, LAPTM4A, NIPAL2, RP11-686D22.3, MORF4L2, DIMT1, MATN3,
MINAR1, RP11-390G14.1, RBMS1, ELOVL4, SLC25A36P1, TMED10, SGCB, DTWD1, BIVM, CALM2P2, QKI, CTD-2331H12.5, PATE2, LONRF1, UBE2Q2, CTC-493P15.2, SMIM17, TRPC1, PIK3R1, ATP6AP2, MBLAC2, SPATA31H1, TICAM2, AC069257.6, RP3-468K18.6,
SPIN3, BMI1, GOLT1B, VN1R83P, NR2F2, PCDHB4, KIFBP, SNAI2, RAB6C-AS1, DPY19L2P1, STRAP, SLC16A14, AADAT, SGPP1, SUPT7L, OR10AE1P, RORB, UBE2D1, DPY19L2, RP11-537E18.1, RCBTB1, FOXD4L5, SPART, ZBTB6, GASK1B,
CTD-2623N2.3, ORMDL1, CLIC4, RAB5A, ERVFRD-3, MMGT1, NAALAD2, RP11-114F3.5, RP11-242D8.2, AC136352.3, ZNF285BP, AC069282.6, RSL24D1P11, RANP4, RP11-463D19.2, ZRANB2, BTF3L4, PABIR1, ARMCX3, RP13-210D15.8, SS18, RP11-562I5.1, RYBP, SLC36A4, AC008746.5,
PSMD5, NHS, TRAPPC6B, RP11-255H23.5, FAM199X, WT1, PCDHA3, AZI2, IKZF5, RFXAP, RP11-210N13.1, CBFB, NAP1L5, WDR35, OSTCP1, POLR2M, MAP4K5, YAP1, SRSF6, SAR1A, RP11-326C3.16, PARPBP, SNTB2, VPS26A, RP11-797H7.1,
TDRD6, LZTFL1, ZHX1, WASF1, RP11-562I5.2, NR2C1, IFT80, TMEM39A, DPY19L1, TP53INP1, PURB, SPATA9, SELENOF, LYSMD3, RP11-611L7.2, RRM2P3, TTC14, RP4-800G7.3, HNRNPA3, TMEM132B, CLDND1, RP11-724O16.1, RP11-258C19.4, TSLIG3B, PJVK,
RP11-1365D11.1, MORF4L1, TIPRL, ZNF25, TMED10P2, RP11-266L9.3, NIPSNAP3B, AC018892.3, SLC39A6, CGGBP1, RP11-382D8.3, FKTN, SLC7A6, SSR1, PPWD1, HOXD4, GOLGA8J, RP11-458F8.1, BPNT2, RAB18, MSTN, PABPC5, USP9YP21, RBM24, YWHAZP4,
TEX30, ZBTB1, RP11-517P14.7, SLC35B3, KATNAL1, MTPN, C21orf140, CBLL1, RECQL, TAF9B, ZNF781, SYPL1, JRKL, FZD6, POLI, TIGD7, IL1R1, ZBTB26, RRM2B, RP11-30L15.4, TRIM60P18, UBE2E1, ZFP2, BCAS2, OSTC,
TRMT13, GNPDA2, RBM18, TAS2R10, ZKSCAN8, DZIP1, NDFIP1, GPR135, PPP6C, TRA2A, SCML2P2, ZFP69, DCD, SYNCRIP, ARL14EP, OCLM, ZBTB33, NOXRED1, IGIP, UBE2FP3, RP11-365F18.6, PRRG1, ZNF516, ZNF726, UBA3,
RAB6C, PPP1CB, CCDC117, ERGIC2, TMX3, RAD23B, CT55, RP11-598P20.3, UBE2D3P3, RP11-91P24.3, SNRPGP15, ATXN1, PHTF2, ZFAND5, SCML1, TMED2, ACSS3, ARL1, RWDD4, AC005776.1, RAB28, NXT2, PEX12, CAPZA1, VN1R81P,
CTAGE7P, TUBE1, HNRNPH3, TBC1D4, RUMY4, AIDA, SPCS3, MOSPD2, PTPN11, AC073415.2, RP11-110I1.5, PITPNB, PWWP3B, GOLGA6L5P, XBP1P1, HDHD2, NFYB, RNF150, COPS2, GTF2A1, TMEFF1, PRPS1P2, CLK1, DCAF17, LRRC39,
FCF1P2, ZNF354A, RP11-521C10.1, MEX3B, OR1H1P, EPM2AIP1, IPO7, LLNLR-285B5.1, RHOQ, C2orf66, TMX1, VAMP7, MICU3, RP11-397J20.1, SLAIN2, TMEM26, MARCHF5, PRTFDC1, TMEM167A, MYSM1, C5orf15, DPY19L2P4, INTS13, AP1S2, JKAMP
